Disease: autosomal recessive intellectual developmental disorder 12
Species: Homo sapiens
Database: Alliance of Genome Resources disease annotations
Description: An autosomal recessive intellectual developmental disorder that has material basis in homozygous mutation in the ST3GAL3 gene on chromosome 1p34.
Identifier: DOID:0081180
Synonyms: intellectual disability, autosomal recessive 12; mental retardation, autosomal recessive 12; MRT12
Parent terms: is a autosomal recessive intellectual developmental disorder
Evidence codes: IAGP association of genotype and phenotype

Associated genes (1):
- ST3GAL3 (ST3 beta-galactoside alpha-2,3-sialyltransferase 3): implicated, IAGP
